# eye development (GO:0001654)

Organism: Rattus norvegicus
Source: miEAA, GO Annotations indirect mature

microRNAs (3):
- rno-miR-200a-3p
- rno-miR-141-3p
- rno-miR-30b-5p
